Relations of Homo sapiens INSM1 in MSigDB transcription factor motif sets, through Pathway Commons

INSM1 has its expression controlled by AHR; ARNT; ATF3; E2F1; EGR1; EGR2; EGR3; FOXJ1; FOXN1; GTF3A; HIF1A; HMGA1; HNF1A; HOXA9; LEF1; MAX; MAZ; MEIS1; MYC; NR3C1; PITX2; POU2F1; RXRA; SRF; TFDP1.
INSM1 has its expression controlled by ZBTB14.